Organism: Homo sapiens
Source: DisGeNET, all sources
Class: Disease or Syndrome

Score 0.1 to 0.3 (2):
ADAMTS13 IFIH1

Score below 0.1, mostly text-mined (9):
F11, HLA-DRB1, IL10, JAK2, LYZ, TNF, KLK4, ADRM1, RBM45

Disease: Petechiae
UMLS: C0031256
